Organism: Mus musculus
Source: miEAA, GO Annotations indirect mature

microRNAs (175):
mmu-miR-466d-3p, mmu-miR-3106-5p, mmu-miR-706, mmu-miR-143-5p, mmu-miR-1a-3p, mmu-miR-410-3p, mmu-miR-1969, mmu-miR-302d-3p, mmu-let-7b-5p, mmu-miR-1958, mmu-miR-466e-5p, mmu-miR-3087-3p, mmu-miR-466a-3p, mmu-miR-10a-5p, mmu-miR-3473c, mmu-miR-467f, mmu-miR-124-3p, mmu-miR-466i-5p, mmu-miR-501-3p, mmu-miR-743b-5p, mmu-miR-3966, mmu-miR-302a-3p, mmu-miR-181a-5p, mmu-miR-344e-3p, mmu-miR-466e-3p,
mmu-miR-466m-3p, mmu-miR-541-5p, mmu-miR-681, mmu-miR-672-5p, mmu-miR-1936, mmu-miR-804, mmu-miR-466g, mmu-miR-26a-5p, mmu-miR-5135, mmu-miR-129-2-3p, mmu-miR-139-5p, mmu-miR-717, mmu-miR-344d-3p, mmu-miR-3961, mmu-miR-339-5p, mmu-miR-298-5p, mmu-miR-669b-5p, mmu-miR-363-5p, mmu-miR-590-3p, mmu-miR-677-5p, mmu-miR-467g, mmu-miR-204-5p, mmu-miR-1187, mmu-miR-1927, mmu-miR-5101,
mmu-miR-742-3p, mmu-miR-883a-3p, mmu-miR-136-5p, mmu-miR-34b-5p, mmu-miR-7650-3p, mmu-miR-205-5p, mmu-miR-466c-3p, mmu-miR-500-3p, mmu-miR-33-5p, mmu-miR-1199-5p, mmu-miR-466l-5p, mmu-miR-876-5p, mmu-miR-1930-5p, mmu-miR-24-3p, mmu-miR-17-5p, mmu-miR-297c-5p, mmu-miR-200b-3p, mmu-miR-466f-3p, mmu-miR-135a-5p, mmu-miR-1195, mmu-miR-466l-3p, mmu-miR-3084-3p, mmu-miR-674-5p, mmu-miR-5114, mmu-miR-1896,
mmu-miR-3105-3p, mmu-miR-501-5p, mmu-miR-5119, mmu-miR-149-5p, mmu-miR-294-3p, mmu-miR-206-3p, mmu-miR-295-3p, mmu-miR-743a-3p, mmu-miR-10b-5p, mmu-miR-181c-5p, mmu-miR-3060-3p, mmu-miR-743b-3p, mmu-miR-7116-3p, mmu-miR-466a-5p, mmu-miR-3064-5p, mmu-miR-543-3p, mmu-miR-335-3p, mmu-miR-362-3p, mmu-miR-3110-5p, mmu-miR-1192, mmu-miR-223-3p, mmu-miR-7a-5p, mmu-miR-290a-5p, mmu-miR-292a-5p, mmu-miR-466p-3p,
mmu-miR-30e-5p, mmu-miR-762, mmu-miR-3572-3p, mmu-miR-6951-3p, mmu-miR-3078-5p, mmu-miR-138-5p, mmu-miR-709, mmu-miR-3085-3p, mmu-miR-466q, mmu-miR-425-5p, mmu-miR-3473d, mmu-miR-3082-5p, mmu-miR-466o-3p, mmu-miR-466d-5p, mmu-miR-135b-5p, mmu-miR-291a-3p, mmu-miR-546, mmu-miR-181b-5p, mmu-miR-3099-3p, mmu-miR-324-3p, mmu-miR-326-3p, mmu-miR-668-3p, mmu-miR-329-3p, mmu-miR-15a-5p, mmu-miR-3069-5p,
mmu-miR-297a-5p, mmu-miR-9-5p, mmu-miR-1b-5p, mmu-miR-466p-5p, mmu-miR-301b-3p, mmu-miR-466i-3p, mmu-miR-7b-5p, mmu-miR-200a-3p, mmu-miR-582-5p, mmu-miR-3097-3p, mmu-miR-495-3p, mmu-miR-5133, mmu-miR-883b-3p, mmu-miR-5110, mmu-miR-1264-3p, mmu-miR-3471, mmu-miR-3089-5p, mmu-miR-127-3p, mmu-miR-3470a, mmu-miR-302b-3p, mmu-miR-450b-5p, mmu-miR-105, mmu-miR-376c-3p, mmu-miR-377-3p, mmu-miR-5125,
mmu-miR-758-3p, mmu-miR-297b-3p, mmu-miR-669m-3p, mmu-miR-665-3p, mmu-miR-122-5p, mmu-miR-759, mmu-miR-181d-5p, mmu-miR-3475-3p, mmu-miR-34a-5p, mmu-miR-764-3p, mmu-miR-129-1-3p, mmu-miR-340-5p, mmu-miR-362-5p, mmu-miR-330-5p, mmu-miR-466n-3p, mmu-miR-380-3p, mmu-miR-690, mmu-miR-760-5p, mmu-miR-466b-3p, mmu-miR-129-5p, mmu-miR-125a-3p, mmu-miR-504-5p, mmu-miR-297b-5p, mmu-miR-466k, mmu-miR-5134-5p

microRNA set: kinetochore (GO:0000776)
